Organism: Gallus gallus
Source: Gene Ontology annotations
Aspect: biological process
Evidence codes: IEA electronic annotation

Genes annotated directly: involved in, IEA (4):
WDR35, RPGR, IFT122, IFT140

Further genes annotated to more specific terms (4):
ARL13A, ARL13B, PCARE, SPATA7

GO term: protein localization to non-motile cilium
A process in which a protein is transported to, or maintained in, a location within a non-motile cilium.
Identifier: GO:0097499
Parent terms: is a protein localization to cilium
Child terms with annotated genes: receptor localization to non-motile cilium (2); protein localization to photoreceptor outer segment (2); protein localization to photoreceptor connecting cilium (1)
